Phenotype: long-term synaptic potentiation
Species: Danio rerio
Database: ZFIN single-gene phenotypes, by affected structure or process
Description: A process that modulates synaptic plasticity such that synapses are changed resulting in the increase in the rate, or frequency of synaptic transmission at the synapse.
Identifier: GO:0060291
Parent terms: is a regulation of synaptic plasticity; is a positive regulation of synaptic transmission
Aspect: biological process

Genes whose perturbation gives this phenotype (1):
- fmr1 (fragile X messenger ribonucleoprotein 1): (decreased magnitude) fmr1<hu2787/hu2787> ZDB-PUB-130410-24
